Organism: Rattus norvegicus
Source: Gene Ontology annotations
Aspect: molecular function
Evidence codes: IBA biological aspect of ancestor; IEA electronic annotation; ISO sequence orthology; ISS sequence or structural similarity

Genes annotated directly (8):
- Eaf1 (ELL associated factor 1): enables, IBA; IEA; ISO
- Tcea1: enables, IBA; ISO
- Vhl (von Hippel-Lindau tumor suppressor): enables, ISO
- Cdk9 (cyclin-dependent kinase 9): enables, ISO
- Tefm: enables, ISS; IBA; IEA; ISO
- Aff1: enables, IEA; ISO
- Wdr43 (WD repeat domain 43): enables, IEA; ISO
- Eaf2 (ELL associated factor 2): enables, IBA; ISO

Genes annotated directly: enables, IBA (4):
- Tcea3
- Tcea2
- Tceanc2
- Tceanc

Genes annotated directly: enables, IEA (24):
- LOC134483601 (DNA-directed RNA polymerase II subunit GRINL1A-like)
- LOC134483184 (DNA-directed RNA polymerase II subunit GRINL1A-like)
- LOC134483577 (DNA-directed RNA polymerase II subunit GRINL1A-like)
- LOC134483161 (DNA-directed RNA polymerase II subunit GRINL1A-like)
- LOC134483586 (DNA-directed RNA polymerase II subunit GRINL1A-like)
- LOC134483213 (DNA-directed RNA polymerase II subunit GRINL1A-like)
- LOC134483117 (DNA-directed RNA polymerase II subunit GRINL1A-like)
- LOC134483148 (DNA-directed RNA polymerase II subunit GRINL1A-like)
- LOC134483481 (DNA-directed RNA polymerase II subunit GRINL1A-like)
- LOC134483147 (DNA-directed RNA polymerase II subunit GRINL1A-like)
- LOC134483257 (DNA-directed RNA polymerase II subunit GRINL1A-like)
- LOC134483490 (DNA-directed RNA polymerase II subunit GRINL1A-like)
- LOC134483124 (DNA-directed RNA polymerase II subunit GRINL1A-like)
- LOC134483171 (DNA-directed RNA polymerase II subunit GRINL1A-like)
- LOC134483182 (DNA-directed RNA polymerase II subunit GRINL1A-like)
- LOC134483598 (DNA-directed RNA polymerase II subunit GRINL1A-like)
- LOC134483489 (DNA-directed RNA polymerase II subunit GRINL1A-like)
- LOC134483217 (DNA-directed RNA polymerase II subunit GRINL1A-like)
- LOC134483230 (DNA-directed RNA polymerase II subunit GRINL1A-like)
- Polr2m (RNA polymerase II subunit M)
- LOC134483256 (DNA-directed RNA polymerase II subunit GRINL1A-like)
- LOC134483125 (DNA-directed RNA polymerase II subunit GRINL1A-like)
- LOC134483254 (DNA-directed RNA polymerase II subunit GRINL1A-like)
- LOC134483149 (DNA-directed RNA polymerase II subunit GRINL1A-like)

GO term: transcription elongation factor activity
A molecular function that stimulates the elongation properties of the RNA polymerase during the elongation phase of transcription. A subclass of transcription elongation factors enable the transition from transcription initiation to elongation, while another class rescue stalled RNA polymerases.
Identifier: GO:0003711
Parent terms: is a transcription regulator activity
